Gene set: TG(16:1(9Z)/20:4(5Z,8Z,11Z,14Z)/20:4(8Z,11Z,14Z,17Z))
Species: Homo sapiens
Database: Harmonizome dataset HMDB Metabolites of Enzymes
Link: http://www.hmdb.ca/metabolites/HMDB48848
Set type: metabolite
Association: protein-metabolite associations by manual literature curation
Measurement: association by literature curation

Genes (34):
CPT1A APOA1 PNPLA3 PNLIP P4HB SLC27A1 APOA5 LPL LIPE CPT2 MOGAT2 MGLL PNLIPRP1 PNPLA4 LIPC DGAT1 APOE APOB CPT1B CES1 MOGAT1 CETP PNLIPRP2 APOC3 CEL
APOA4 LIPF MOGAT3 PLB1 CD36 LIPG LIPA MTTP DGAT2
